centrosome duplication
Canis lupus familiaris, Gene Ontology annotations

The replication of a centrosome, a structure comprised of a pair of centrioles and peri-centriolar material from which a microtubule spindle apparatus is organized.

Identifier: GO:0051298
Synonyms: centrosome replication
Parent terms: is a cell cycle process; part of centrosome cycle
Child terms with annotated genes: centriole replication (26)
Aspect: biological process
Evidence codes: IBA biological aspect of ancestor; IEA electronic annotation

Genes annotated directly (3):
- CKAP5 (cytoskeleton associated protein 5): involved in, IBA
- ITGB1BP2 (integrin subunit beta 1 binding protein 2): involved in, IBA
- SAC3D1 (SAC3 domain containing 1): involved in, IBA; IEA

Genes annotated directly: involved in, IEA (5):
BRSK1, CCP110, CEP152, SASS6, SEH1L

Further genes annotated to more specific terms (23):
A0A8I3NMZ8, C2CD3, CCDC57, CDK2, CDK5RAP2, CEP135, CEP295, CEP44, CEP63, CEP72, CEP85, CETN1, CETN2, CETN4, CNTROB, CPAP, DEUP1, KIAA0753, PLK4, POC5, RTTN, WDR62, WDR90
